BMX
Homo sapiens, Harmonizome dataset Pathway Commons Protein-Protein Interactions

BMX non-receptor tyrosine kinase. This gene encodes a non-receptor tyrosine kinase belonging to the Tec kinase family. The protein contains a PH-like domain, which mediates membrane targeting by binding to phosphatidylinositol 3,4,5-triphosphate (PIP3), and a SH2 domain that binds to tyrosine-phosphorylated proteins and functions in signal transduction. The protein is implicated in several signal transduction pathways including the Stat pathway, and regulates differentiation and tumorigenicity of several types of cancer cells. Multiple alternatively spliced variants, encoding the same protein, have been identified.[provided by RefSeq, Sep 2009] (NCBI Entrez Gene Database, 660)

Link: http://www.ncbi.nlm.nih.gov/gene/660
Set type: interacting protein
Association: protein-protein associations from low-throughput or high-throughput protein-protein interaction data
Measurement: association by data aggregation

Genes (48):
ANGPT1, ANGPT4, APP, BCAR1, BIN1, BTK, CASP3, CAV1, CRK, EGFR, ELOA, ELP1, ERBB2, FADD, FAF1, FAS, FBXO25, FGFR1, FYN, HDAC1, HSP90AA1, HSP90AB1, HSPA4, ITK, KDR,
MET, NOPCHAP1, PAK1, PIM1, PKM, PTK2, PTPN21, RAP1A, RUFY1, RUFY2, SMARCA2, SRC, STAT1, STAT3, STAT5A, TEC, TEK, TNFRSF10C, TNFRSF1B, TNK2, TP53, UBC, YES1
